Organism: Homo sapiens
Source: Harmonizome dataset COSMIC Cell Line Gene Mutation Profiles
Set type: cell line
Association: gene-cell line associations by mutation of gene in cell line
Measurement: gene mutation by data aggregation

Genes (225):
AARS1, ABCA12, ACACA, ACTN1, ADA2, ADAMTS2, ADGRL4, ADH1A, ALAS2, AMPH, ANKRD17, ANO1, AP3B2, APC, APLNR, APOB, APOL4, ARHGEF16, ASTN1, ATG9B, ATP11C, ATXN3L, BBX, C3, C6,
CACNA1B, CACNA2D1, CCDC15, CDKL5, CEP55, CERS3, CHRFAM7A, CHRNA9, CLEC6A, CMTR1, CTCF, CTNNA3, CUX1, CXCR4, DAAM2, DACH2, DCAF12L2, DCHS2, DCUN1D2, DDX42, DECR2, DENND3, DIDO1, DNAH1, DSCAM,
EML5, EML6, EPHA4, EXPH5, FAIM2, FHOD1, FOXR1, FREM2, FUT5, GAGE2D, GALNT13, GFPT2, GIP, GLB1, GRM1, H3C8, HDAC9, HELT, HERC2, HOXD13, HTR3C, IGLON5, IGSF22, IL33R, IRS1,
ITGA10, JAG1, KAT6A, KCTD16, KDM4B, KDM4D, KIAA0930, KLHL21, KLHL32, KRAS, KY, LAMC3, LCE2A, LCE2C, LDLR, LPA, LZTS3, MARK4, MCHR2, MCMDC2, MDGA1, MED12L, MGAM, MOSPD3, MRS2,
MSS51, MTUS2, MUC16, MUC6, MYH2, NEB, NECAP2, NES, NIN, NIPAL4, NIPBL, NPC1L1, NR5A2, NRG1, NSD3, NUP214, ODF2L, OLFML2A, OR10Z1, OR1J1, OR2M5, OR4C3, OR51E2, OR5AU1, OR5B21,
OR5F1, OR6N2, OVGP1, P4HA2, PAM, PAPOLG, PCDHA13, PCDHA2, PCDHA9, PCDHAC1, PCDHB3, PCLO, PDLIM4, PEG3, PHKG2, PIKFYVE, PKP1, PLG, PNPLA5, PPP1R13L, PPP2R1B, PRAMEF2, PRB1, PRKCQ, PROKR1,
PRTG, PTPRN2, PYGB, RAB18, RASSF6, RBFOX1, RBP7, RDH8, RFLNB, RFX6, RIMS2, RNF40, RPTN, RYR3, SDK1, SEC14L5, SEMA6D, SH2B1, SHANK1, SHISA9, SIGLEC8, SLAMF9, SLC24A1, SLC25A30, SLC39A11,
SLC4A8, SLC8A2, SLCO2A1, SPG7, SPTLC3, ST14, ST6GALNAC5, STAB2, STAG3, STING1, STK39, STXBP3, SVIL, SYT15, TAF4, TCF7L2, TCOF1, TLL1, TLR10, TMEM14C, TNFRSF21, TNIK, TNK2, TNXB, TOB1,
TP53, TRIM51, TRPC6, TSPYL6, TTN, UGT2A1, ULK2, UNC13A, UNC45B, WIZ, XIRP2, XRN1, YTHDF2, ZBTB41, ZDHHC1, ZFHX4, ZIM2, ZMYM2, ZNF208, ZNF335, ZNF408, ZNF449, ZNF768, ZNF841, ZNF850

Gene set: LS-1034
disease: colorectal carcinoma (Cell Line Ontology, CLO_0007396)
